Organism: Homo sapiens
Source: GTRD 20.06 (part 4 of 6)
Method: at least one ChIP-seq meta-cluster of the factor in the promoter, -1000 to +100 bp from the transcription start site

Bound genes, continued:
HTR5A, HTR7, HTR7P1, HTRA1, HTRA2, HTRA3, HTT, HTT-AS, HUS1, HUWE1, HVCN1, HYAL1, HYAL2, HYAL3, HYCC1, HYCC2, HYDIN, HYI, HYI-AS1, HYKK, HYLS1, HYMAI, HYOU1, HYPK, IAH1,
IARS1, IARS2, IBA57, IBA57-DT, IBTK, ICA1, ICA1L, ICAM1, ICAM2, ICAM3, ICAM4, ICAM4-AS1, ICAM5, ICE1, ICE2, ICMT, ICMT-DT, ID1, ID2, ID2-AS1, ID3, ID4, IDE, IDH1, IDH1-AS1,
IDH2, IDH3A, IDH3B, IDH3G, IDI1, IDNK, IDO1, IDS, IDUA, IER2, IER3, IER3IP1, IER5, IER5L, IFFO1, IFFO2, IFI27, IFI27L1, IFI27L2, IFI30, IFI35, IFI6, IFIH1, IFIT1, IFIT3,
IFIT5, IFITM1, IFITM10, IFITM2, IFITM3, IFNAR1, IFNAR2, IFNGR1, IFNGR2, IFNLR1, IFRD1, IFRD2, IFT122, IFT140, IFT172, IFT20, IFT22, IFT25, IFT27, IFT38, IFT43, IFT46, IFT52, IFT54, IFT56,
IFT57, IFT70A, IFT70B, IFT74, IFT74-AS1, IFT80, IFT81, IFT88, IFTAP, IGBP1, IGDCC3, IGDCC4, IGF1R, IGF2BP1, IGF2BP2, IGF2BP3, IGF2R, IGFBP1, IGFBP2, IGFBP3, IGFBP4, IGFBP6, IGFBP7, IGFBP7-AS1, IGFL2-AS1,
IGFL4, IGFLR1, IGHMBP2, IGLJ5, IGLL5, IGLV1-40, IGLVV-66, IGSF1, IGSF11, IGSF21, IGSF3, IGSF8, IGSF9, IGSF9B, IK, IKBIP, IKBKB, IKBKB-DT, IKBKE, IKBKG, IKZF1, IKZF2, IKZF4, IKZF5, IL10RA,
IL10RB, IL11, IL11RA, IL12A, IL12A-AS1, IL12B, IL12RB1, IL12RB2, IL13RA1, IL15, IL15RA, IL17B, IL17D, IL17RA, IL17RB, IL17RC, IL17RD, IL17RE, IL18, IL18R1, IL1B, IL1R1, IL1RAP, IL20RA, IL23A,
IL23R, IL2RG, IL34, IL40, IL4I1, IL4R, IL5, IL5RA, IL6, IL6R, IL6ST, IL6ST-DT, ILDR1, ILDR2, ILF2, ILF3, ILF3-DT, ILK, ILKAP, ILRUN, ILRUN-AS1, IMMP1L, IMMP2L, IMMT, IMP3,
IMP4, IMPA1, IMPA2, IMPACT, IMPDH1, IMPDH2, INAFM1, INAVA, INCA1, INCENP, INF2, ING1, ING2, ING2-DT, ING3, ING4, ING5, INHA, INHBA, INHBE, INIP, INKA1, INKA2, INKA2-AS1, INO80,
INO80B, INO80B-WBP1, INO80C, INO80D, INO80E, INPP1, INPP4A, INPP5A, INPP5B, INPP5D, INPP5E, INPP5F, INPP5J, INPP5K, INPPL1, INSIG1, INSIG1-DT, INSIG2, INSM2, INSR, INSRR, INSYN1, INTS1, INTS10, INTS11,
INTS12, INTS13, INTS14, INTS15, INTS2, INTS3, INTS4, INTS5, INTS6, INTS6-AS1, INTS6L, INTS6L-AS1, INTS7, INTS8, INTS9, INTU, INVS, IP6K1, IP6K2, IPMK, IPO11, IPO13, IPO4, IPO5, IPO7,
IPO8, IPO8P1, IPO9-AS1, IPPK, IQANK1, IQCB1, IQCC, IQCE, IQCH, IQCH-AS1, IQCK, IQCN, IQGAP1, IQGAP2, IQGAP3, IQSEC1, IQSEC2, IQSEC3, IQSEC3P3, IQUB, IRAG1-AS1, IRAG2, IRAK1, IRAK1BP1, IRAK3,
IRAK4, IREB2, IRF1, IRF2, IRF2-DT, IRF2BP1, IRF2BP2, IRF2BPL, IRF3, IRF5, IRF6, IRF7, IRF8, IRF9, IRGQ, IRS1, IRS2, IRS4, IRX2, IRX3, IRX5, ISCA1, ISCA2, ISCU, ISG15,
ISG20, ISG20L2, ISL1, ISL1-DT, ISL2, ISLR2, ISM2, ISOC1, ISOC2, IST1, ISY1, ISY1-RAB43, ISYNA1, ITCH, ITFG1, ITFG2, ITFG2-AS1, ITGA11, ITGA2, ITGA2B, ITGA3, ITGA4, ITGA5, ITGA6, ITGA7,
ITGA9, ITGA9-AS1, ITGAE, ITGAL, ITGAV, ITGAX, ITGB1, ITGB1-DT, ITGB1BP1, ITGB2, ITGB3BP, ITGB4, ITGB5, ITGB7, ITGB8, ITGB8-AS1, ITGBL1, ITK, ITM2A, ITM2B, ITM2C, ITPA, ITPK1, ITPKA, ITPKC,
ITPR1, ITPR1-DT, ITPR2, ITPR3, ITPRID2, ITPRIP, ITPRIPL1, ITPRIPL2, ITSN1, ITSN2, IVD, IVNS1ABP, IWS1, IZUMO1, IZUMO2, IZUMO4, JADE1, JADE2, JADE3, JAG1, JAG2, JAGN1, JAK1, JAK2, JAK3,
JAKMIP1, JAKMIP1-DT, JAKMIP2, JAM3, JARID2, JARID2-AS1, JCAD, JDP2, JKAMP, JMJD1C, JMJD1C-AS1, JMJD4, JMJD6, JMJD7, JMJD7-PLA2G4B, JMJD8, JMY, JOSD1, JOSD2, JPH1, JPT1, JPT2, JPX, JRK, JRKL,
JSRP1, JTB, JTB-DT, JUN, JUNB, JUND, JUP, KANK1, KANK2, KANK3, KANK4, KANSL1, KANSL1-AS1, KANSL1L, KANSL2, KANSL3, KANTR, KARS1, KAT14, KAT2A, KAT2B, KAT5, KAT6A, KAT6B, KAT7,
KAT8, KATNA1, KATNAL1, KATNAL2, KATNB1, KATNBL1, KATNIP, KAZALD1, KAZALD1-DT, KAZN, KBTBD11, KBTBD11-AS1, KBTBD11-OT1, KBTBD12, KBTBD2, KBTBD3, KBTBD4, KBTBD6, KBTBD6-DT, KBTBD7, KBTBD8, KC6, KCMF1, KCNA3, KCNA4,
KCNA6-AS1, KCNA7, KCNAB2, KCNB1, KCNB2, KCNC1, KCNC3, KCNC4, KCNC4-DT, KCND2, KCNE3, KCNE5, KCNG1, KCNG3, KCNH1, KCNH2, KCNH4, KCNH5, KCNH6, KCNH7, KCNH8, KCNIP2, KCNIP2-AS1, KCNIP3, KCNIP4,
KCNJ10, KCNJ11, KCNJ2, KCNJ2-AS1, KCNJ3, KCNJ4, KCNJ5-AS1, KCNK1, KCNK10, KCNK13, KCNK2, KCNK3, KCNK5, KCNK6, KCNMA1, KCNMB4, KCNN1, KCNN2, KCNN3, KCNN4, KCNQ1, KCNQ1OT1, KCNQ2, KCNQ4, KCNS1,
KCNS2, KCNS3, KCNT2, KCP, KCTD1, KCTD10, KCTD11, KCTD12, KCTD13, KCTD14, KCTD15, KCTD16, KCTD17, KCTD18, KCTD19, KCTD2, KCTD20, KCTD21, KCTD21-AS1, KCTD3, KCTD5, KCTD6, KCTD7, KCTD8, KCTD9,
KDELR1, KDELR2, KDELR3, KDF1, KDM1A, KDM1B, KDM2A, KDM2B, KDM3A, KDM4A, KDM4B, KDM4C, KDM4D, KDM5A, KDM5B, KDM5C, KDM5D, KDM6A, KDM6B, KDM7A, KDM7A-DT, KDM8, KDR, KDSR, KDSR-DT,
KEAP1, KEL, KGD4, KHDC1, KHDC1-AS1, KHDC4, KHDRBS1, KHDRBS3, KHK, KHNYN, KHSRP, KIAA0040, KIAA0232, KIAA0319, KIAA0319L, KIAA0513, KIAA0586, KIAA0753, KIAA0825, KIAA0930, KIAA1143, KIAA1191, KIAA1217, KIAA1328, KIAA1549,
KIAA1586, KIAA1614, KIAA1671, KIAA1958, KIAA2013, KICS2, KIDINS220, KIF11, KIF12, KIF13A, KIF13B, KIF14, KIF15, KIF16B, KIF17, KIF18A, KIF18B, KIF19, KIF1A, KIF1B, KIF1C, KIF20A, KIF20B, KIF21A, KIF21B,
KIF22, KIF23, KIF23-AS1, KIF26A, KIF26B, KIF27, KIF2A, KIF2C, KIF3A, KIF3B, KIF3C, KIF4A, KIF5A, KIF5B, KIF5C, KIF6, KIF7, KIF9, KIFAP3, KIFBP, KIFC1, KIFC2, KIFC3, KIN, KIRREL1,
KIRREL2, KIRREL3, KIRREL3-AS3, KISS1R, KIT, KITLG, KIZ, KLC1, KLC2, KLC3, KLC4, KLF1, KLF10, KLF11, KLF13, KLF14, KLF15, KLF16, KLF2, KLF2-DT, KLF2P2, KLF3, KLF4, KLF5, KLF6,
KLF7, KLHDC1, KLHDC10, KLHDC2, KLHDC3, KLHDC4, KLHDC8B, KLHDC9, KLHL11, KLHL12, KLHL13, KLHL17, KLHL18, KLHL2, KLHL20, KLHL21, KLHL22, KLHL24, KLHL25, KLHL26, KLHL27, KLHL28, KLHL29, KLHL3, KLHL32,
KLHL35, KLHL36, KLHL42, KLHL5, KLHL7, KLHL8, KLHL9, KLK1, KLK10, KLK13, KLK2, KLK4, KLK8, KLLN, KLRG1, KLRG2, KMO, KMT2A, KMT2B, KMT2C, KMT2D, KMT2E, KMT5A, KMT5B, KMT5C,
KNDC1, KNL1, KNOP1, KNSTRN, KNTC1, KPNA1, KPNA2, KPNA3, KPNA4, KPNA5, KPNA6, KPNB1, KPNB1-DT, KPTN, KRABD1, KRABD2, KRABD3, KRABD4, KRABD5, KRAS, KRCC1, KREMEN1, KREMEN2, KRI1, KRIT1,
KRR1, KRT10, KRT10-AS1, KRT15, KRT18, KRT18P55, KRT19, KRT27, KRT7, KRT8, KRT87P, KRT8P12, KRTAP20-1, KRTAP5-AS1, KRTCAP2, KRTCAP3, KRTDAP, KSR1, KSR2, KTI12, KTN1, KTN1-AS1, KXD1, KYAT1, KYAT3,
L1CAM, L2HGDH, L3HYPDH, L3MBTL1, L3MBTL2, L3MBTL3, L3MBTL4, LACC1, LACTB, LACTB2, LACTB2-AS1, LAD1, LAGE3, LAMA1, LAMA2, LAMA4, LAMA5, LAMB1, LAMB2, LAMB3, LAMC1, LAMC2, LAMC3, LAMP1, LAMP2,
LAMP3, LAMTOR1, LAMTOR2, LAMTOR3, LAMTOR4, LAMTOR5, LAMTOR5-AS1, LANCL1, LANCL2, LAP3, LAPTM4A, LAPTM4B, LAPTM5, LARGE1, LARGE1-AS1, LARGE2, LARP1, LARP1B, LARP4, LARP4B, LARP4B-DT, LARP6, LARP7, LARP7P1, LARS1,
LARS2, LAS1L, LASP1, LATS1, LATS2, LAYN, LBH, LBHD1, LBR, LBX2, LBX2-AS1, LCA5, LCA5L, LCDR, LCIIAR, LCK, LCLAT1, LCMT1, LCMT1-AS1, LCMT2, LCN2, LCOR, LCORL, LCP1, LCP2,
LCTL, LDAF1, LDAH, LDB1, LDB2, LDHA, LDHB, LDHC, LDLR, LDLRAD3, LDLRAD4, LDLRAP1, LDOC1, LEF1, LEF1-AS1, LEKR1, LEMD1, LEMD2, LEMD3, LENG1, LENG8, LENG8-AS1, LENG9, LEO1, LEPR,
LEPROT, LEPROTL1, LERFS, LETM1, LETM2, LETMD1, LFNG, LGALS1, LGALS12, LGALS3, LGALS3BP, LGALS8, LGALS8-AS1, LGALSL, LGMN, LGR4, LGR4-AS1, LGR6, LHB, LHCGR, LHFPL1, LHFPL2, LHFPL3, LHFPL4, LHPP,
LHX2, LHX3, LHX4, LHX6, LIAS, LIAT1, LIFR, LIFR-AS1, LIG1, LIG3, LIG4, LILRA1, LILRA2, LIMA1, LIMCH1, LIMD1, LIMD2, LIMK1, LIMK2, LIMS1, LIN28A, LIN28B, LIN28B-AS1, LIN37, LIN52,
LIN54, LIN7B, LIN7C, LIN9, LINC-PINT, LINC00173, LINC00200, LINC00240, LINC00327, LINC00330, LINC00339, LINC00355, LINC00383, LINC00454, LINC00466, LINC00467, LINC00471, LINC00472, LINC00485, LINC00491, LINC00504, LINC00520, LINC00523, LINC00528, LINC00540,
LINC00570, LINC00574, LINC00602, LINC00605, LINC00607, LINC00612, LINC00620, LINC00624, LINC00629, LINC00632, LINC00642, LINC00652, LINC00654, LINC00656, LINC00658, LINC00662, LINC00665, LINC00667, LINC00668, LINC00680, LINC00689, LINC00839, LINC00847, LINC00853, LINC00857,
LINC00863, LINC00869, LINC00870, LINC00879, LINC00881, LINC00886, LINC00896, LINC00898, LINC00904, LINC00910, LINC00933, LINC00939, LINC00941, LINC00954, LINC00957, LINC00958, LINC00960, LINC00964, LINC00996, LINC01003, LINC01011, LINC01012, LINC01016, LINC01018, LINC01029,
LINC01036, LINC01056, LINC01089, LINC01090, LINC01097, LINC01107, LINC01115, LINC01116, LINC01117, LINC01124, LINC01126, LINC01128, LINC01132, LINC01134, LINC01140, LINC01143, LINC01144, LINC01162, LINC01169, LINC01194, LINC01205, LINC01215, LINC01229, LINC01234, LINC01250,
LINC01252, LINC01258, LINC01260, LINC01266, LINC01270, LINC01271, LINC01273, LINC01275, LINC01278, LINC01280, LINC01285, LINC01287, LINC01305, LINC01315, LINC01317, LINC01336, LINC01347, LINC01353, LINC01356, LINC01359, LINC01366, LINC01376, LINC01391, LINC01399, LINC01409,
LINC01414, LINC01431, LINC01436, LINC01446, LINC01448, LINC01451, LINC01460, LINC01465, LINC01482, LINC01503, LINC01504, LINC01518, LINC01524, LINC01531, LINC01535, LINC01547, LINC01551, LINC01558, LINC01562, LINC01569, LINC01572, LINC01585, LINC01586, LINC01606, LINC01607,
LINC01623, LINC01629, LINC01635, LINC01664, LINC01686, LINC01694, LINC01703, LINC01708, LINC01756, LINC01770, LINC01775, LINC01778, LINC01779, LINC01816, LINC01825, LINC01829, LINC01843, LINC01844, LINC01852, LINC01876, LINC01898, LINC01902, LINC01956, LINC01962, LINC01970,
LINC01972, LINC01992, LINC01993, LINC02008, LINC02014, LINC02018, LINC02026, LINC02028, LINC02029, LINC02108, LINC02139, LINC02140, LINC02166, LINC02175, LINC02179, LINC02210, LINC02210-CRHR1, LINC02212, LINC02226, LINC02236, LINC02259, LINC02281, LINC02282, LINC02288, LINC02321,
LINC02352, LINC02356, LINC02361, LINC02363, LINC02377, LINC02391, LINC02420, LINC02432, LINC02453, LINC02458, LINC02475, LINC02476, LINC02482, LINC02506, LINC02521, LINC02525, LINC02550, LINC02569, LINC02572, LINC02577, LINC02579, LINC02583, LINC02608, LINC02609, LINC02610,
LINC02614, LINC02633, LINC02643, LINC02684, LINC02693, LINC02709, LINC02722, LINC02739, LINC02749, LINC02762, LINC02772, LINC02774, LINC02777, LINC02798, LINC02846, LINC02851, LINC02863, LINC02864, LINC02872, LINC02875, LINC02882, LINC02893, LINC02899, LINC02901, LINC02965,
LINC02980, LINC02981, LINC02983, LINC02985, LINC02987, LINC03008, LINC03009, LINC03011, LINC03014, LINC03015, LINC03021, LINC03050, LINC03052, LINC03057, LINC03065, LINC03100, LINC03143, LINC03146, LINC03235, LINGO1, LINGO1-AS2, LINGO1-AS3, LINS1, LIPA, LIPC,
LIPC-AS1, LIPE, LIPG, LIPH, LIPT1, LIPT2, LIPT2-AS1, LITAF, LITATS1, LIX1L, LIX1L-AS1, LL0XNC01-250H12.3, LLGL1, LLGL2, LLPH, LLPH-DT, LMAN1, LMAN2, LMAN2L, LMBR1, LMBR1L, LMBRD1, LMBRD2, LMCD1, LMF1,
LMF2, LMLN, LMNA, LMNB1, LMNB1-DT, LMNB2, LMNTD2, LMO2, LMO4, LMO7, LMO7-AS1, LMOD1, LMTK1, LMTK2, LMTK3, LNC-LBCS, LNCATV, LNCMB1, LNCOC1, LNCTAM34A, LNP1, LNPEP, LNPK, LNX1-AS2, LNX2,
LOC100128362, LOC100129344, LOC100130357, LOC100130612, LOC100287290, LOC100287808, LOC100288637, LOC100289091, LOC100289230, LOC100419318, LOC100419928, LOC100420066, LOC100420683, LOC100422399, LOC100422519, LOC100505942, LOC100506235, LOC100507053, LOC100507250, LOC100533677, LOC100652758, LOC100996437, LOC100996660, LOC101926907, LOC101927259,
LOC101927344, LOC101927495, LOC101927572, LOC101927588, LOC101927608, LOC101927609, LOC101927687, LOC101927702, LOC101927993, LOC101928053, LOC101928087, LOC101928093, LOC101928335, LOC101928450, LOC101928525, LOC101928782, LOC101928796, LOC101928893, LOC101928965, LOC101929073, LOC101929270, LOC101929408, LOC101929536, LOC101929538, LOC101929566,
LOC101929609, LOC101929657, LOC101930100, LOC102723324, LOC102723701, LOC102724023, LOC102724087, LOC102724135, LOC102724159, LOC102724560, LOC102724594, LOC105274304, LOC105369147, LOC105369167, LOC105369306, LOC105369728, LOC105369736, LOC105369885, LOC105370047, LOC105370103, LOC105370532, LOC105370645, LOC105370777, LOC105370802, LOC105370921,
LOC105370941, LOC105370947, LOC105371062, LOC105371083, LOC105371430, LOC105371824, LOC105371899, LOC105372165, LOC105372253, LOC105372295, LOC105372321, LOC105372430, LOC105372480, LOC105372705, LOC105372738, LOC105372969, LOC105372990, LOC105373346, LOC105373352, LOC105373418, LOC105373974, LOC105374655, LOC105374796, LOC105374971, LOC105375523,
LOC105375743, LOC105376060, LOC105376805, LOC105376892, LOC105376944, LOC105377134, LOC105377155, LOC105377205, LOC105377261, LOC105379109, LOC107984399, LOC107984643, LOC107984948, LOC107985020, LOC107985101, LOC107985433, LOC107985532, LOC107985688, LOC107985876, LOC107986277, LOC112268176, LOC112268270, LOC115308161, LOC122455340, LOC122526780,
LOC124900193, LOC124900217, LOC124900275, LOC124900339, LOC124900372, LOC124900375, LOC124900430, LOC124900433, LOC124900637, LOC124901355, LOC124901405, LOC124901619, LOC124901990, LOC124902108, LOC124902280, LOC124902439, LOC124902453, LOC124902629, LOC124902723, LOC124902769, LOC124903031, LOC124903037, LOC124903398, LOC124903629, LOC124903667,
LOC124903670, LOC124903852, LOC124903931, LOC124904039, LOC124904048, LOC124904154, LOC124904411, LOC124904522, LOC124904535, LOC124904613, LOC124904631, LOC124904642, LOC124904695, LOC124904710, LOC124904795, LOC124904863, LOC124904890, LOC124904917, LOC124905119, LOC124905173, LOC124905258, LOC124906209, LOC124906712, LOC124906892, LOC124907725,
LOC124907878, LOC124907890, LOC124909376, LOC124909425, LOC127814295, LOC284798, LOC375196, LOC388282, LOC400622, LOC645967, LOC646548, LOC730098, LOC730668, LOC93429, LOH12CR2, LONP1, LONP2, LONRF1, LONRF3, LOX, LOXHD1, LOXL1, LOXL1-AS1, LOXL2, LOXL3,
LOXL4, LPAR1, LPAR2, LPAR3, LPAR5, LPCAT1, LPCAT2, LPCAT3, LPCAT4, LPGAT1, LPGAT1-AS1, LPIN1, LPIN2, LPIN3, LPL, LPP, LPP-AS2, LPXN, LRAT, LRATD1, LRATD2, LRBA, LRCH1, LRCH3, LRCH4,
LRCOL1, LRFN2, LRFN3, LRFN4, LRFN5, LRG1, LRIF1, LRIG1, LRIG2, LRIG2-DT, LRIG3, LRIG3-DT, LRP1, LRP10, LRP11, LRP12, LRP2BP, LRP3, LRP4-AS1, LRP5, LRP5L, LRP6, LRP8, LRPAP1, LRPPRC,
LRR1, LRRC1, LRRC14, LRRC20, LRRC23, LRRC25, LRRC27, LRRC28, LRRC3, LRRC3-DT, LRRC32, LRRC34, LRRC36, LRRC37A16P, LRRC37A3, LRRC37A5P, LRRC37A6P, LRRC37B, LRRC38, LRRC3B, LRRC4, LRRC40, LRRC41, LRRC42, LRRC43,
LRRC45, LRRC46, LRRC47, LRRC49, LRRC4C, LRRC51, LRRC56, LRRC57, LRRC58, LRRC59, LRRC61, LRRC63, LRRC74B, LRRC75A, LRRC75B, LRRC78P, LRRC8A, LRRC8B, LRRC8C, LRRC8C-DT, LRRC8D, LRRC8E, LRRC9, LRRCC1, LRRD1,
LRRFIP1, LRRFIP2, LRRIQ3, LRRK1, LRRK2, LRRN1, LRRN2, LRRN4, LRSAM1, LRWD1, LSG1, LSM1, LSM10, LSM12, LSM14A, LSM14B, LSM2, LSM3, LSM4, LSM5, LSM6, LSM7, LSM8, LSP1, LSP1P4,
LSR, LSS, LTA4H, LTAP1, LTBP1, LTBP2, LTBP3, LTBP4, LTBR, LTK, LTN1, LTO1, LTV1, LUC7L, LUC7L2, LUC7L3, LUZP1, LXN, LY6E, LY6K, LY6S-AS1, LY75, LY75-CD302, LY96, LYAR,
LYL1, LYN, LYNX1, LYPD1, LYPD3, LYPD5, LYPD6, LYPD6B, LYPLA1, LYPLA2, LYPLAL1, LYPLAL1-DT, LYRM1, LYRM2, LYRM4, LYRM7, LYRM9, LYSET, LYSMD1, LYSMD2, LYSMD3, LYSMD4, LYST, LYZ, LZIC,
LZTFL1, LZTR1, LZTS1, LZTS2, LZTS3, M1AP, M6PR, MAB21L3, MACC1, MACF1, MACIR, MACO1, MACROD1, MACROD2, MACROH2A1, MACROH2A2, MAD1L1, MAD2L1, MAD2L1BP, MAD2L2, MADCAM1, MADD, MAEA, MAEL, MAF,
MAF1, MAFA, MAFB, MAFF, MAFG, MAFG-AS1, MAFK, MAFTRR, MAG, MAGEA1, MAGEA11, MAGEA3, MAGEA8, MAGEB1, MAGEB16, MAGEB2, MAGEC1, MAGEC2, MAGED1, MAGED2, MAGEE1, MAGEF1, MAGEH1, MAGEL2, MAGI1,
MAGI2, MAGI2-AS3, MAGI3, MAGIX, MAGOH, MAGOH-DT, MAGOHB, MAGT1, MAHAC, MAIP1, MAJIN, MAK, MAK16, MAL2, MALAT1, MALSU1, MALT1, MALT1-AS1, MAMDC4, MAML1, MAML2, MAML3, MAMLD1, MAMSTR, MAN1A1,
MAN1A2, MAN1B1, MAN1B1-DT, MAN1C1, MAN2A1, MAN2A2, MAN2B1, MAN2B2, MAN2C1, MANBA, MANBAL, MANEA, MANEA-DT, MANEAL, MANF, MANSC1, MAOA, MAOB, MAP1A, MAP1B, MAP1LC3A, MAP1LC3B, MAP1LC3B2, MAP1S, MAP2,
MAP2K1, MAP2K2, MAP2K3, MAP2K4, MAP2K4P1, MAP2K5, MAP2K5-DT, MAP2K6, MAP2K7, MAP3K1, MAP3K10, MAP3K11, MAP3K12, MAP3K13, MAP3K14, MAP3K15, MAP3K2, MAP3K2-DT, MAP3K20, MAP3K21, MAP3K3, MAP3K4, MAP3K4-AS1, MAP3K5, MAP3K6,
MAP3K7, MAP3K8, MAP3K9, MAP3K9-DT, MAP4, MAP4K1, MAP4K1-AS1, MAP4K2, MAP4K3, MAP4K3-DT, MAP4K4, MAP4K5, MAP6D1, MAP7, MAP7-AS1, MAP7D1, MAP7D3, MAP9, MAPDA, MAPK1, MAPK10, MAPK11, MAPK12, MAPK13, MAPK14,
MAPK15, MAPK1IP1L, MAPK3, MAPK4, MAPK6, MAPK6-DT, MAPK7, MAPK8, MAPK8IP1, MAPK8IP2, MAPK8IP3, MAPK9, MAPK9-DT, MAPKAP1, MAPKAPK2, MAPKAPK3, MAPKAPK5, MAPKAPK5-AS1, MAPKBP1, MAPRE1, MAPRE2, MAPRE3, MAPT, MAPT-IT1, MARCHF1,
MARCHF10, MARCHF2, MARCHF3, MARCHF4, MARCHF5, MARCHF6, MARCHF6-DT, MARCHF7, MARCHF8, MARCHF9, MARCKS, MARF1, MARK1, MARK2, MARK3, MARK4, MARS1, MARS2, MARVELD1, MARVELD2, MARVELD3, MAST1, MAST2, MAST3, MAST4,
MASTL, MAT2A, MAT2B, MATCAP1, MATCAP2, MATK, MATN1-AS1, MATN2, MATN3, MATR3, MAU2, MAVS, MAX, MAZ, MB21D2, MBD1, MBD2, MBD3, MBD3L1, MBD4, MBD5, MBD6, MBIP, MBL1P, MBLAC1,
MBLAC2, MBNL1, MBNL1-AS1, MBNL2, MBNL3, MBOAT1, MBOAT2, MBOAT7, MBP, MBTD1, MBTPS1, MBTPS2, MC1R, MCAM, MCAT, MCCC1, MCCC2, MCEE, MCF2L, MCF2L2, MCFD2, MCIDAS, MCL1, MCM10, MCM2,
MCM3, MCM3AP, MCM3AP-AS1, MCM4, MCM5, MCM6, MCM7, MCM8, MCM8-AS1, MCM9, MCMBP, MCMDC2, MCOLN1, MCOLN2, MCOLN3, MCPH1, MCPH1-DT, MCRIP1, MCRIP2, MCRS1, MCTP2, MCTS1, MCTS2, MCU, MCUB,
MCUR1, MDC1, MDFI, MDFIC, MDGA1, MDGA2, MDH1, MDH1B, MDH2, MDK, MDM2, MDM4, MDN1, MDP1, ME1, ME2, ME3, MEA1, MEAF6, MEAK7, MECOM, MECP2, MECR, MED1, MED10,
MED11, MED12, MED12L, MED13, MED13L, MED14, MED15, MED15P9, MED16, MED17, MED18, MED19, MED20, MED21, MED22, MED23, MED24, MED25, MED26, MED27, MED28, MED28-DT, MED29, MED30, MED31,
MED4, MED6, MED7, MED8, MED9, MEF2A, MEF2C, MEF2C-AS1, MEF2C-AS2, MEF2D, MEGF10, MEGF6, MEGF8, MEGF9, MEI1, MEIG1, MEIOB, MEIOC, MEIS1, MEIS2, MEIS3, MELK, MELTF, MELTF-AS1, MEMO1,
MEMO1P4, MEN1, MEPCE, MERTK, MESD, MESP1, MESP2, MEST, MET, METAP1, METAP1D, METAP2, Metazoa_SRP, METRN, METRNL, METTL1, METTL13, METTL14, METTL14-DT, METTL15, METTL16, METTL17, METTL18, METTL21A, METTL22,
METTL23, METTL24, METTL25, METTL25B, METTL26, METTL27, METTL2A, METTL2B, METTL3, METTL4, METTL5, METTL6, METTL8, METTL9, MEX3A, MEX3B, MEX3C, MEX3D, MFAP1, MFAP2, MFAP3, MFAP4, MFF, MFF-DT, MFGE8,
MFHAS1, MFN1, MFN2, MFNG, MFSD1, MFSD11, MFSD12, MFSD2A, MFSD2B, MFSD6, MFSD8, MGA, MGAT1, MGAT2, MGAT3, MGAT4A, MGAT4B, MGAT5, MGAT5B, MGC16275, MGLL, MGME1, MGMT, MGRN1, MGST1,
MGST2, MGST3, MHENCR, MIA2, MIA2-AS1, MIA3, MIAT, MIATNB, MIB1, MIB2, MICA, MICAL1, MICAL2, MICAL3, MICALL1, MICALL2, MICB, MICOS10, MICOS10-DT, MICOS13, MICU1, MICU2, MICU3, MID1, MID1IP1,
MIDEAS, MIDEAS-AS1, MIDN, MIEF1, MIEF2, MIEN1, MIER1, MIER2, MIER3, MIF, MIF4GD, MIF4GD-DT, MIGA1, MIGA2, MIIP, MILIP, MILR1, MIMS1, MIMS2, MINCR, MINDY1, MINDY2, MINDY2-DT, MINDY3, MINDY4,
MINK1, MINPP1, MIOS, MIP, MIPEP, MIPEPP3, MIPOL1, MIR1205, MIR1207, MIR1225, MIR124-1HG, MIR124-3, MIR1258, MIR1284, MIR1289-1, MIR1302-3, MIR130AHG, MIR132, MIR141, MIR142HG, MIR145, MIR146B, MIR148A, MIR152, MIR153-1,
MIR1538, MIR17HG, MIR181A2HG, MIR191, MIR1915, MIR193A, MIR193B, MIR193BHG, MIR199A1, MIR199B, MIR200C, MIR200CHG, MIR202HG, MIR210, MIR210HG, MIR2113HG, MIR212, MIR223HG, MIR22HG, MIR301B, MIR302A, MIR302C, MIR302CHG, MIR302D, MIR3124,
MIR3143, MIR3153, MIR3154, MIR3155A, MIR3166, MIR3178, MIR3180-4, MIR3180-5, MIR3181, MIR3188, MIR3189, MIR3190, MIR3199-2, MIR31HG, MIR320A, MIR345, MIR34AHG, MIR34B, MIR34C, MIR3613, MIR3646, MIR3659HG, MIR3661, MIR3667HG, MIR367,
MIR3678, MIR3681HG, MIR378A, MIR378D2HG, MIR3912, MIR3913-1, MIR3928, MIR3936HG, MIR3939, MIR4256, MIR4258, MIR4259, MIR4309, MIR4434, MIR4435-2HG, MIR4449, MIR4453HG, MIR4458HG, MIR4466, MIR4470, MIR4479, MIR4482, MIR4487, MIR4492, MIR4497,
MIR4500HG, MIR4505, MIR4512, MIR4515, MIR4519, MIR451B, MIR4521, MIR4522, MIR4525, MIR4530, MIR4536-1, MIR4638, MIR4645, MIR4659A, MIR4659B, MIR4664, MIR4665, MIR4671, MIR4674, MIR4689, MIR4710, MIR4713HG, MIR4716, MIR4727, MIR4733,
MIR4733HG, MIR4734, MIR4736, MIR4754, MIR4757, MIR4767, MIR4787, MIR4795, MIR490, MIR4999, MIR499B, MIR5087, MIR5089, MIR5091, MIR5093, MIR5188, MIR548AA1, MIR548AL, MIR548AU, MIR548AW, MIR548XHG, MIR5588, MIR5689HG, MIR5695, MIR5696,
MIR574, MIR5787, MIR6089, MIR6090, MIR616, MIR638, MIR645, MIR648, MIR6508, MIR659, MIR6720, MIR6737, MIR6781, MIR6790, MIR6799, MIR6821, MIR6825, MIR6853, MIR6892, MIR7-3HG, MIR7155, MIR760, MIR762, MIR762HG, MIR7845,
MIR9-1, MIR9-1HG, MIR9-3HG, MIR933, MIRLET7I, MIRLET7IHG, MIS12, MIS18A, MIS18BP1, MISFA, MISO1, MISP3, MITD1, MITF, MIX23, MIXL1, MKI67, MKKS, MKLN1, MKLN1-AS, MKNK1, MKNK2, MKRN1, MKRN2, MKRN3,
MKS1, MKX, MLEC, MLF1, MLF1-DT, MLF2, MLH1, MLKL, MLLT1, MLLT10, MLLT3, MLLT6, MLNR, MLST8, MLX, MLXIP, MLXIPL, MLYCD, MMAB, MMACHC, MMADHC, MMADHC-DT, MMD, MME, MMGT1,
MMP11, MMP14, MMP15, MMP16, MMP17, MMP19, MMP2, MMP24, MMP24OS, MMP25, MMS19, MMS22L, MMUT, MNAT1, MND1, MNMIP1, MNS1, MNT, MNX1, MOAP1, MOB1A, MOB1B, MOB3A, MOB3B, MOB3C,
MOB4, MOCOS, MOCS1, MOCS2, MOCS2-DT, MOCS3, MOGAT1, MOGS, MOK, MON1A, MON1B, MON2, MORC2, MORC3, MORC4, MORF4L1, MORF4L2, MORN1, MORN2, MORN4, MORN5, MOSMO, MOSPD1, MOSPD2, MOSPD3,
MOV10, MOXD1, MPC1, MPC2, MPDU1, MPDU1-AS1, MPDZ, MPG, MPHOSPH10, MPHOSPH6, MPHOSPH8, MPHOSPH9, MPI, MPIG6B, MPLKIP, MPND, MPP1, MPP2, MPP3, MPPE1, MPPED2, MPRIP, MPST, MPV17, MPV17L,
MPV17L2, MPZ, MPZL1, MPZL2, MPZL3, MR1, MRAP2, MRAS, MRC2, MRE11, MRFAP1, MRFAP1L1, MRFAP1L2, MRGBP, MRGPRF-AS1, MRI1, MRM1, MRM2, MRM3, MRNIP, MRNIP-DT, MROH1, MROH3P, MROH5, MROH6,
MROH8, MRPL1, MRPL10, MRPL11, MRPL12, MRPL13, MRPL14, MRPL15, MRPL16, MRPL17, MRPL18, MRPL19, MRPL2, MRPL20, MRPL20-AS1, MRPL21, MRPL22, MRPL24, MRPL27, MRPL28, MRPL3, MRPL30, MRPL32, MRPL33, MRPL34,
MRPL35, MRPL36, MRPL37, MRPL38, MRPL39, MRPL4, MRPL40, MRPL42, MRPL43, MRPL44, MRPL45, MRPL46, MRPL47, MRPL48, MRPL49, MRPL50, MRPL51, MRPL52, MRPL53, MRPL54, MRPL55, MRPL57, MRPL58, MRPL9, MRPS10,
MRPS11, MRPS12, MRPS14, MRPS15, MRPS16, MRPS17, MRPS18A, MRPS18B, MRPS18C, MRPS2, MRPS21, MRPS22, MRPS23, MRPS24, MRPS25, MRPS26, MRPS27, MRPS28, MRPS30, MRPS30-DT, MRPS31, MRPS31P5, MRPS33, MRPS34, MRPS35,
MRPS5, MRPS6, MRPS7, MRPS9, MRPS9-AS1, MRPS9-AS2, MRRF, MRS2, MRTFA, MRTFB, MRTO4, MS4A13, MS4A6E, MSANTD2, MSANTD2-AS1, MSANTD3, MSANTD4, MSC, MSC-AS1, MSH2, MSH3, MSH5, MSH5-SAPCD1, MSH6, MSI1,
MSI2, MSL1, MSL2, MSL3, MSL3P1, MSMO1, MSMP, MSN, MSRA, MSRB1, MSRB3, MST1, MST1R, MSTO1, MSX1, MSX2, MT-CO1, MT-ND1, MT-ND2, MT-ND4, MT-ND4L, MT-ND6, MT-RNR1, MT-RNR2, MT-TE,
MT-TF, MT-TH, MT-TI, MT-TL1, MT-TL2, MT-TM, MT-TP, MT-TQ, MT-TR, MT-TS2, MT-TT, MT-TV, MT-TW, MT1E, MT1F, MT1G, MT1X, MT2A, MTA1, MTA1-DT, MTA2, MTA3, MTAP, MTARC1, MTARC2,
MTBP, MTCH1, MTCH2, MTCL1, MTCL2, MTCL3, MTCO2P12, MTCO3P12, MTCP1, MTDH, MTERF1, MTERF2, MTERF3, MTERF4, MTF1, MTF2, MTFMT, MTFP1, MTFR1, MTFR1L, MTFR2, MTG1, MTG2, MTHFD1, MTHFD1L,
MTHFD2, MTHFD2L, MTHFR, MTHFS, MTHFSD, MTIF2, MTIF3, MTLN, MTM1, MTMR1, MTMR10, MTMR12, MTMR14, MTMR2, MTMR3, MTMR4, MTMR7, MTMR8, MTMR9, MTMR9LP, MTNAP1, MTND1P15, MTND4P24, MTND5P11, MTND6P4,
MTO1, MTOR, MTPAP, MTPN, MTR, MTRES1, MTREX, MTRF1, MTRF1L, MTRFR, MTRR, MTSS1, MTSS2, MTTP, MTURN, MTUS1, MTUS1-DT, MTUS2, MTX1, MTX2, MTX3, MUC1, MUC12, MUC12-AS1, MUC3A,
MUC4, MUL1, MUS81, MUTYH, MVB12A, MVB12B, MVD, MVK, MX1, MX2, MXD1, MXD3, MXD4, MXI1, MXRA7, MYADM, MYB, MYBBP1A, MYBL1, MYBL2, MYBPC2, MYC, MYCBP, MYCBP2, MYCBP2-AS1,
MYCBPAP, MYCL, MYCN, MYD88, MYDGF, MYEF2, MYEOV, MYG1, MYH10, MYH14, MYH16, MYH7B, MYH9, MYH9-DT, MYL11, MYL12-AS1, MYL12A, MYL12B, MYL3, MYL4, MYL5, MYL6, MYL6B, MYL6B-AS1, MYL9,
MYLIP, MYLK, MYNN, MYO10, MYO15A, MYO15B, MYO18A, MYO18B, MYO19, MYO1B, MYO1C, MYO1D, MYO1E, MYO1F, MYO3A, MYO5A, MYO5B, MYO5C, MYO6, MYO7A, MYO9A, MYO9B, MYOCD, MYOM2, MYORG,
MYOZ1, MYOZ3, MYPOP, MYRF, MYRIP, MYSM1, MYZAP, MZF1, MZT1, MZT2A, MZT2B, N4BP1, N4BP2, N4BP2L1, N4BP2L2, N4BP3, NAA10, NAA11, NAA15, NAA16, NAA20, NAA25, NAA30, NAA35, NAA38,
NAA40, NAA50, NAA50P2, NAA60, NAA80, NAAA, NAALAD2, NAB1, NAB2, NABP1, NABP2, NACA, NACA2, NACA3P, NACAD, NACC1, NACC2, NADK, NADK2, NADSYN1, NAE1, NAF1, NAGA, NAGK, NAGLU,
NAGPA, NAGPA-AS1, NAGS, NAIF1, NALF1, NALF2, NALT1, NAMPT, NAMPT-AS1, NANOS1, NANOS3, NANP, NANS, NAP1L1, NAP1L2, NAP1L3, NAP1L4, NAPA, NAPB, NAPEPLD, NAPG, NAPRT, NARF, NARF-AS2, NARS1,
NARS2, NASP, NAT1, NAT10, NAT14, NAT16, NAT9, NATD1, NAV1, NAV2, NAV2-AS3, NAXD, NAXD-AS1, NAXE, NBAS, NBDY, NBEA, NBEAL1, NBEAL2, NBN, NBPF1, NBPF11, NBPF12, NBPF14, NBPF15,
NBPF19, NBPF25P, NBPF26, NBPF3, NBPF9, NBR1, NBR2, NCAN, NCAPD2, NCAPD3, NCAPG, NCAPG2, NCAPH, NCAPH2, NCBP1, NCBP2, NCBP2AS2, NCBP3, NCDN, NCEH1, NCK1, NCK1-DT, NCK2, NCKAP1, NCKAP1L,
NCKAP5-AS2, NCKAP5L, NCKIPSD, NCLN, NCOA1, NCOA2, NCOA3, NCOA4, NCOA5, NCOA6, NCOA7, NCOR1, NCOR2, NCR1, NCR3LG1, NCS1, NCSTN, NDC1, NDC80, NDE1, NDEL1, NDFIP1, NDFIP2, NDFIP2-AS1, NDN,
NDOR1, NDRG1, NDRG2, NDRG3, NDRG4, NDST1, NDST2, NDUFA1, NDUFA10, NDUFA11, NDUFA12, NDUFA13, NDUFA2, NDUFA3, NDUFA5, NDUFA6, NDUFA6-DT, NDUFA7, NDUFA9, NDUFAB1, NDUFAF1, NDUFAF2, NDUFAF3, NDUFAF4, NDUFAF5,
NDUFAF6, NDUFAF7, NDUFAF8, NDUFB1, NDUFB10, NDUFB11, NDUFB2, NDUFB2-AS1, NDUFB3, NDUFB4, NDUFB5, NDUFB6, NDUFB7, NDUFB8, NDUFB9, NDUFC1, NDUFC2, NDUFC2-KCTD14, NDUFS1, NDUFS2, NDUFS3, NDUFS4, NDUFS5, NDUFS6, NDUFS7,
NDUFS8, NDUFV1, NDUFV1-DT, NDUFV2, NDUFV2-AS1, NDUFV3, NEAT1, NEBL, NECAB1, NECAB2, NECAB3, NECAP1, NECAP2, NECTIN1, NECTIN2, NECTIN3, NEDD1, NEDD4, NEDD4L, NEDD8, NEDD8-MDP1, NEDD9, NEFH, NEFM, NEGR1,
NEIL1, NEIL2, NEIL3, NEK1, NEK10, NEK11, NEK2, NEK2-DT, NEK3, NEK4, NEK5, NEK6, NEK7, NEK8, NEK9, NELFA, NELFB, NELFCD, NELFE, NELL1, NELL2, NEMF, NEMP1, NEMP2, NEMP2-DT,
NENF, NEO1, NEPRO-AS1, NES, NET1, NETO2, NEU1, NEU3, NEURL1B, NEURL2, NEURL4, NEUROG2-AS1, NEXMIF, NEXN, NF1, NF2, NFASC, NFAT5, NFATC1, NFATC2, NFATC2IP, NFATC3, NFATC4, NFE2, NFE2L1,
NFE2L1-DT, NFE2L2, NFE2L3, NFE4, NFIA, NFIA-AS1, NFIB, NFIC, NFIL3, NFIX, NFKB1, NFKB2, NFKBIA, NFKBIB, NFKBID, NFKBIE, NFKBIL1, NFKBIZ, NFRKB, NFS1, NFU1, NFX1, NFXL1, NFYA, NFYB,
NFYC, NGB, NGDN, NGEF, NGLY1, NGRN, NHEJ1, NHERF1, NHERF2, NHLRC1, NHLRC2, NHLRC3, NHLRC4, NHP2, NHS, NHSL1, NHSL2, NHSL3, NIBAN1, NIBAN2, NIBAN3, NICN1, NICOL1, NID1, NIF3L1,
NIFK, NIFK-AS1, NIN, NINJ1, NINJ2, NINJ2-AS1, NINL, NIP7, NIPA1, NIPA2, NIPAL1, NIPAL2, NIPAL3, NIPAL4, NIPBL, NIPSNAP1, NIPSNAP2, NIPSNAP3A, NIPSNAP3B, NISCH, NIT1, NIT2, NKAIN1, NKAIN2, NKAIN3,
NKAIN4, NKAPD1, NKAPP1, NKD1, NKD2, NKILA, NKIRAS1, NKIRAS2, NKPD1, NKRF, NKTR, NKX2-3, NKX2-5, NKX3-1, NKX3-2, NKX6-3, NLE1, NLGN1, NLGN2, NLGN4X, NLGN4Y, NLK, NLN, NLRC5, NLRP1,
NLRP14, NLRP2, NLRP3, NLRP6, NLRP7, NLRX1, NMB, NMBR, NMD3, NME1, NME1-NME2, NME2, NME3, NME4, NME5, NME6, NME7, NME9, NMI, NMNAT1, NMNAT3, NMRAL1, NMRAL2P, NMRK1, NMRK2,
NMT1, NMT2, NMU, NMUR1, NNAT, NNMT, NNT, NOA1, NOAZFP, NOB1, NOC2L, NOC2LP1, NOC3L, NOC4L, NOCT, NOD1, NOD2, NOL10, NOL11, NOL12, NOL3, NOL4, NOL4L, NOL6, NOL7,
NOL8, NOL9, NOLC1, NOM1, NOMO2, NONO, NOP10, NOP14, NOP16, NOP2, NOP53, NOP56, NOP58, NOP9, NOPCHAP1, NORAD, NOS1AP, NOS3, NOSIP, NOTCH1, NOTCH2NLA, NOTCH3, NOTO, NOTUM, NOVA1,
NOVA1-DT, NOX4, NOX5, NOXA1, NOXO1, NPAS1, NPAS2, NPAT, NPC1, NPC2, NPDC1, NPEPPS, NPEPPSP1, NPFFR2, NPHP1, NPHP3, NPHP3-ACAD11, NPHP3-AS1, NPHP4, NPHS1, NPIPB2, NPL, NPLOC4, NPM1, NPM2,
NPM3, NPNT, NPPC, NPR1, NPR2, NPR3, NPRL2, NPRL3, NPTN, NPTX1, NPTX2, NPTXR, NPW, NPY1R, NPY2R, NQO1, NQO1-DT, NQO2, NQO2-AS1, NR0B1, NR0B2, NR1D1, NR1D2, NR1H2, NR1H3,
NR1I2, NR2C1, NR2C2, NR2C2AP, NR2E1, NR2F1-AS1, NR2F2, NR2F2-AS1, NR2F6, NR3C1, NR3C2, NR4A1, NR4A2, NR4A3, NR6A1, NRARP, NRAV, NRBF2, NRBP1, NRBP2, NRDC, NRDE2, NREP, NRF1, NRG3,
NRGN, NRIP1, NRIP3, NRIP3-DT, NRL, NRM, NRN1, NRP1, NRP2, NRROS, NRSN2, NRSN2-AS1, NRXN1, NRXN1-DT, NRXN2, NRXN3, NSA2, NSD1, NSD2, NSD3, NSDHL, NSFL1C, NSG1, NSL1, NSMAF

Factor: PHF8 (PHD finger protein 8)
